Matr3 (matrin 3)
Mus musculus, ChIP-Atlas target genes

Method: ChIP-seq peaks within 1 kb of the transcription start site, averaged over public experiments; at most 1,000 genes are listed

Genes ranked by mean peak score (11):
Asmt, Oasl1, Sspn, Crebzf, Rps29, Vmn2r4, Zfp988, Spata31e2, Dux, Speer4f1, Zfp268
